GO term: base-excision repair, AP site formation via deaminated base removal
Species: Saccharomyces cerevisiae S288C
Database: Gene Ontology annotations
Description: A base-excision repair, AP site formation process occurring via excision of a deaminated base.
Identifier: GO:0097510
Parent terms: is a base-excision repair, AP site formation
Aspect: biological process
Evidence codes: IBA biological aspect of ancestor

Genes annotated directly (1):
- UNG1 (uracil-DNA glycosylase): involved in, IBA
